CDP-diacylglycerol biosynthetic process
Dictyostelium discoideum, Gene Ontology annotations

The chemical reactions and pathways resulting in the formation of CDP-diacylglycerol, CDP-1,2-diacylglycerol, a substance composed of diacylglycerol in glycosidic linkage with cytidine diphosphate.

Identifier: GO:0016024
Synonyms: CDP-diacylglycerol anabolism; CDP-diacylglycerol biosynthesis; CDP-diacylglycerol formation; CDP-diacylglycerol synthesis
Parent terms: is a CDP-diacylglycerol metabolic process; is a glycerophospholipid biosynthetic process
Aspect: biological process
Evidence codes: IBA biological aspect of ancestor; IEA electronic annotation

Genes annotated directly (2):
- cdsA (CDP-diacylglycerol synthase): involved in, IBA; IEA
- DDB_G0277049 (mitochondrial matrix Mmp37 family protein): involved in, IBA; IEA
